Organism: Macaca mulatta
Source: Gene Ontology annotations
Aspect: biological process
Evidence codes: IEA electronic annotation

Genes annotated directly (1):
- C1QTNF1 (C1q and TNF related 1): involved in, IEA

GO term: positive regulation of aldosterone secretion
Any process that activates or increases the frequency, rate or extent of aldosterone secretion.
Identifier: GO:2000860
Parent terms: is a positive regulation of mineralocorticoid secretion; is a regulation of aldosterone secretion
Regulates: positively regulates aldosterone secretion
